Disease: Childhood Epithelioid Hemangioendothelioma
Species: Homo sapiens
Database: DisGeNET, all sources
UMLS: C3899665
Class: Neoplastic Process

Score 0.1 to 0.3 (1):
CAMTA1

Score below 0.1, mostly text-mined (25):
- WWTR1 (WW domain containing transcription regulator 1)
- TFE3 (transcription factor binding to IGHM enhancer 3)
- CD34 (CD34 molecule)
- ERG (ETS transcription factor ERG)
- FOSB (FosB proto-oncogene, AP-1 transcription factor subunit)
- PECAM1 (platelet and endothelial cell adhesion molecule 1)
- PGF (placental growth factor)
- VEGFA (vascular endothelial growth factor A)
- YAP1 (Yes1 associated transcriptional regulator)
- CAV1 (caveolin 1)
- ETV4 (ETS variant transcription factor 4)
- FLI1 (Fli-1 proto-oncogene, ETS transcription factor)
- FLII (FLII actin remodeling protein)
- FLT4 (fms related receptor tyrosine kinase 4)
- NR6A1 (nuclear receptor subfamily 6 group A member 1)
- KDR (kinase insert domain receptor)
- MDM2 (MDM2 proto-oncogene)
- MYC (MYC proto-oncogene, bHLH transcription factor)
- PHF1 (PHD finger protein 1)
- ROS1 (ROS proto-oncogene 1, receptor tyrosine kinase)
- SST (somatostatin)
- TP53 (tumor protein p53)
- CIC (capicua transcriptional repressor)
- SMUG1 (single-strand-selective monofunctional uracil-DNA glycosylase 1)
- INTU (inturned planar cell polarity protein)
